Cell type: Plasmablast, Nasal mucosa
Species: Homo sapiens
Database: CellMarker 2.0
Cell Ontology: CL:0000980
Papers: Innate and adaptive nasal mucosal immune responses following experimental human pneumococcal colonization. The Journal of clinical investigation 2019 (PMID 31361601)
Tissue: Nasal mucosa
Condition: normal

Marker genes (1):
- CD38 (CD38 molecule): experiment (PMID 31361601)
